Organism: Homo sapiens
Source: Enrichr library GeDiPNet 2023
Set type: genes associated with a disease
Resource: http://gedipnet.bicnirrh.res.in/

Genes (9):
- ACTB (actin beta)
- ACTG1 (actin gamma 1)
- CDH1 (cadherin 1)
- CTNND1 (catenin delta 1)
- DLX4 (distal-less homeobox 4)
- DVL1 (dishevelled segment polarity protein 1)
- DVL3 (dishevelled segment polarity protein 3)
- FZD2 (frizzled class receptor 2)
- WNT5A (Wnt family member 5A)

Gene set: Congenital Euryblepharon
